Disease: Abnormally ossified vertebrae
Species: Homo sapiens
Database: DisGeNET, all sources
UMLS: C4020966
Class: Anatomical Abnormality

Score 0.1 to 0.3 (8):
NKX3-2 HSPG2 INPPL1 LBR RMRP WNT3 RSPO2 RNU4ATAC
